Organism: Canis lupus familiaris
Source: Gene Ontology annotations
Aspect: molecular function
Evidence codes: IEA electronic annotation

Genes annotated directly (1):
- OSM (oncostatin M): enables, IEA

GO term: oncostatin-M receptor binding
Binding to an oncostatin-M receptor.
Identifier: GO:0005147
Parent terms: is a cytokine receptor binding
